GO term: TMEM240-body
Species: Mus musculus
Database: Gene Ontology annotations
Description: A multilamellar subcellular structure formed in the cytoplasm of developing neuron, composed of Tmem240 and Emd proteins.
Identifier: GO:0160045
Synonyms: T240-body
Parent terms: is a intracellular membrane-bounded organelle
Aspect: cellular component
Evidence codes: IDA direct assay

Genes annotated directly (2):
- Emd (emerin): located in, IDA PMID:32535204
- Tmem240 (transmembrane protein 240): located in, IDA PMID:32535204
